R1/R6 development (GO:0048053)
Drosophila melanogaster, FlyEnrichr library GO Biological Process GeneRIF Predicted zscore

Set type: genes predicted for the term from their co-expression with genes already linked to it

Genes (103):
18w AGO1 Antp ara B-H1 bou bowl Btk Cad99C CBP chif ci Cirl crb CtBP dally dan DCP2 Delta Dlish Dll dlp Doc2 dpn dpp
drl ds E(spl)m7-HLH E(spl)m8-HLH E(spl)mgamma-HLH ec EcR ed Egfr en ewg eyg Fas3 fj fra ft fw fz fz2 Gli grh grn gsb Gug gukh
hbs heph hh hid hth ihog Inx2 Inx3 jing klu Lrt mid mirr N nkd nmo noc Nrg Nrx-IV numb ogre PDZ-GEF pk PlexB pon
Psi pzg robo2 rols rst rump S salm sas sdk Set8 shg sinu so sog Spt6 stan Sxl tkv Toll-6 Toll-7 Tollo trn uif wde
wg Wnt5 zld
